Organism: Candida albicans SC5314
Source: Gene Ontology annotations
Aspect: cellular component
Evidence codes: IBA biological aspect of ancestor

Genes annotated directly: part of, IBA (10):
MED7, CAALFM_C306170CA, MED18, MED17, CAALFM_C306350WA, MED8, MED14, SOH1, MED4, MED19

GO term: core mediator complex
A protein complex that interacts with the carboxy-terminal domain of the largest subunit of RNA polymerase II and plays an active role in transducing the signal from a transcription factor to the transcriptional machinery. The core mediator complex has a stimulatory effect on basal transcription, and contains most of the same subdomains as the larger form of mediator complex -- a head domain comprising proteins known in Saccharomyces as Srb2, -4, and -5, Med6, -8, and -11, and Rox3 proteins; a middle domain comprising Med1, -4, and -7, Nut1 and -2, Cse2, Rgr1, Soh1, and Srb7 proteins; and a tail consisting of Gal11p, Med2p, Pgd1p, and Sin4p -- but lacks the regulatory subcomplex comprising Ssn2, -3, and -8, and Srb8 proteins. Metazoan core mediator complexes have similar modular structures and include homologs of yeast Srb and Med proteins.
Identifier: GO:0070847
Synonyms: C mediator complex; S mediator complex
Parent terms: is a RNA polymerase II transcription regulator complex
